Organism: Homo sapiens
Source: ChEA3 tissue library, heart
Content: genes co-expressed with the factor in samples of this tissue

Co-expressed genes (300):
MEF2D, KIF1C, SYNPO, TNS1, KANK2, ZBTB47, ANKH, TP53INP2, OGDH, CCDC9B, MAP4, TPCN1, MYH14, ILRUN, CBX7, ABR, PITPNM2, TNS2, ANXA11, PHLDB1, PRKACA, UBE2D4, HOOK2, IPO13, NFE2L1,
RILPL1, SLC12A7, PARVB, COQ8A, ACO2, POU6F1, TMEM127, DUSP3, MFN2, SIRT2, ITGA7, ARHGEF37, STYXL2, MLIP, NEXN, ATP1A2, SLC41A1, PNPLA2, CDK18, SRL, FAM120A, NPLOC4, CLUH, ST3GAL1, NDRG4,
LYNX1, HSPB8, MINDY1, LDB3, TRIM54, WFS1, YBX3, PPP1R13L, ADPRH, PCYT1A, EIF4E3, HSPB6, SLC4A3, CAV2, MAP3K6, THRA, MAP3K14, UBE2QL1, ITPK1, EPN2, RAB6B, ZBTB7A, MOB3C, ZHX2, CLIC5,
ASB8, SCN5A, PHF2, NUDT16, TRAK1, MAP3K3, P2RY2, TMEM143, SLC6A8, ABLIM3, SLAIN2, CBFA2T3, TACC2, CRAT, IQSEC1, DBNDD2, BCL7B, TOB2, ARHGEF10L, RPL3L, OSBPL1A, TAPBP, ARHGAP27, GOT2, PDK2,
MFSD6, ACSS2, ADI1, TOM1L2, EEF1A2, DRC4, RCAN2, DIPK2B, ALS2CL, TMEM109, PDE4A, LGALS3BP, SDHA, ADPRHL1, SLC22A5, PMP22, CALCOCO2, CCDC69, ATP1A3, ARAF, USP2, SLC27A1, SORBS1, MAOB, NPY6RP,
TNIP1, NOL3, LIMS2, SYPL2, ARMH3, MAPKAPK2, SPRYD3, BCL2L2, CSGALNACT1, SEMA6C, FXR2, CYTH1, FUNDC2, CKM, EZH1, IP6K3, SYNPO2L, AMIGO1, KCND3, PARP9, UBE3B, HSPB7, RIN3, SLC2A4, DLST,
FBXO31, TBC1D17, DOCK6, ADSS1, RNF115, CASKIN2, BABAM2, SLC25A42, TBC1D25, ADAMTSL5, CHPT1, MTFR1L, GUCD1, CES2, RAD23A, C6orf89, MYO1C, MPRIP, GALNT16, PPP1R12C, ART3, GID4, BCL2L13, FITM2, CRYAB,
CUEDC1, HLA-E, IFNGR1, SLC8B1, SPTBN4, TMEM164, FAM50B, THRB, COBL, TAPBPL, C10orf71, TSHZ1, GPR157, VSIR, FBXW4, MOCS1, LPIN3, HEYL, SLC7A6, TINAGL1, TRIM69, SLC25A4, NFS1, LRIG1, DYNLL2,
AIFM2, SH3RF3, MGLL, GMPR, TRIP10, RBFOX1, MRAS, DENND4B, MT-ND1, INPP5K, RGMA, PALMD, ACSS1, CKMT2, SEMA3G, FOXO4, CNNM4, USP13, LMOD2, MARCHF2, PROB1, A4GALT, C6orf136, AR, MARF1,
SAMD4A, HADHA, ACADVL, PCDHGC5, PLPP1, GIMAP5, PLA2G4C, PPP3CB, MLX, AKAP1, DUSP22, RGS6, AQP7, COX10, ALAD, MAPT, SBDS, GPRC5B, NHERF2, SGCA, DCAF8, SNX1, RORC, HADHB, BCL6,
HSPA12B, REEP5, EPS15L1, ECHDC2, PDHA1, LMBRD1, OBSCN, FN3K, ZER1, LPL, HCN2, AQP1, PPTC7, SPG7, SEPTIN4, ATPAF1, ADRB1, MYOM2, MCCC2, FEM1A, GYS1, FHL1, SLC48A1, PALLD, PERM1,
A2M, ECH1, KCTD9, PLPBP, DMPK, HPCAL1, TLE5, RASSF4, TMEM120A, SGCG, PTP4A3, ARHGAP17, ASB12, C1orf21, LRRC2, NDUFA10, CAT, SLC26A9, ECSIT, CHMP3, DNAJA3, CFL2, LONRF2, VAMP2, MYBPC3

Transcription factor: NFIC (nuclear factor I C)
